Relations of Homo sapiens DST in MSigDB transcription factor motif sets, through Pathway Commons

DST has its expression controlled by AR; ATP12A; CEBPA; E4F1; FOXF2; FOXO4; LEF1; MAZ; MEF2A; MYOD1; NF1; NR3C1; PGR; PITX2; TCF3; TP53; ZBTB14; ZEB1.